Transcription factor: CTCFL (CCCTC-binding factor like)
Species: Homo sapiens
Database: ChEA3 tissue library, all tissues
Content: genes co-expressed with the factor in samples of this tissue

Co-expressed genes (300):
ABCB10P4, SSX1, CPED1, PRAME, SAGE1, OR51B5, CT55, FAM178B, ALDH1A2, GAGE1, SOD1P3, OR51B4, DSCR4, VWDE, SSX3, RHOXF2, ADAMTS14, GS1-600G8.4, ZNF595, NUP214, SSX2, XKR3, MEIOB, MAGEB1, TPTEP1,
DSCR8, UFD1, NMU, KCNH2, GTSF1, PKLR, SSX2B, ADAMTSL4, HOXB9, HBBP1, CDC45, FAR2P4, CT45A10, RHAG, GABRE, BX004987.1, ACSM3, PIM1, PPIL2, MAGEC1, UBAC1, NAA11, UBBP4, KEL, RP13-16H11.9,
MPP1, PI4KAP2, CRKL, PES1P1, VENTXP3, GAGE2E, RPL23AP47, PHF19, COL6A5, NBPF4, UBE2L3, PASD1, ESRRB, MAGEC2, PTPRVP, CSAG1, ATXN3L, GAGE12F, GAGE12G, DNAH8, SNX18P2, RP11-536P16.5, FADS1, NBPF6, MAPK1,
RPL23AP87, GAGE2A, MAGEA9B, FOXL2NB, PAGE1, HBE1, HIC2, AL354822.1, TOP3B, CHML, CEP85, ORC1, ABO, OR52D1, MSH5, GYPE, XRCC2, HBG2, KIF2C, GART, CCDC144NL, MDC1, PAGE5, TAL1, CYB5R5,
NARF, CYP2F2P, HBG1, GATA1, PRKCB, GYPA, HBZ, AC104131.1, CR1L, RPL23AP45, ZYG11A, NOSTRIN, ASH2L, MT-ND4L, SLC25A24P1, SLC25A24P2, RP11-797H7.1, RUMY3, CLIC2, AIG1, SCART1, ABCB10P3, KMT5A, HK1, MTHFR,
GTPBP2, PPP2R5C, TCAM1P, ICAM5, ARHGAP6, HEMGN, CCDC116, IGHVII-44-2, PLCD1, RP11-288C17.1, SYCP2L, AL023806.1, TUFMP1, RBM28, ZC3H11D, MAGEA6, FBXL13, OR4G3P, CFAP69, HTN1, EXO1, MRPS5, MTCO1P1, CCDC169, MAGEA3,
ANP32B, CCDC122, KCNV1, FRRS1, OLA1P3, PSMD5, TMEM161B, LILRP1, STARD8, ASNS, ZNF670-ZNF695, DCHS2, MCF2L2, POTEC, MTRFR, TMEM209, DGCR8, YIF1B, FAM228B, ANKRD20A3P, STIL, UROD, MAGEB2, RUMY1, POTEE,
RUMY4, LINC02898, RBM48P1, ANKRD18DP, EPRS1, WTIP, TCAF2, RP11-455G16.1, FBXO15, UQCRH, TTLL3, C22orf39, LHFPL5, TIGD1, USP48, CEP152, SPATA6L, GOLGA2, RP5-1000K24.2, INO80C, EFCAB3, TSSC2, PGBD2, CIZ1, TFAP4,
RFESD, AK2, REDIC1, SPDYC, NXNL2, ERVW-1, SSX6P, SMYD3, IGFL4, CT45A8, PDE6A, TCF23, OSBPL9, OR7D2, HOXB4, SNAP29, CHAF1B, RP11-307A17.2, TPH2, YARS1, AKR1B15, AP002962.1, SLC25A21, INTU, EPPIN,
SLC14A2, ZNF471, SMPD4P1, KIAA2012, BTNL9, AC008072.1, WASH5P, STAT5A, DCAF4L2, HELB, WHAMMP3, DYNAP, ATAD5, MSH5-SAPCD1, LINC00431, CT45A9, CCDC125, RUMY2, SIRAL2, PI4KAP1, TMEM212, SLC6A8, ZSCAN30, IL40, ASPA,
HMGN1P18, CCDC30, RP11-122L4.2, ASB3, CSNK2B, SCML2P1, ARHGAP11B, MTND3P22, RTL10, F2RL3, ACOT11, UBR4, USHBP1, PRSS21, NQO2, PICALM, MTND6P25, WRN, FGF13, LYRM7, GALNT5, TMC2, GSTO2, ZNF445, GAGE13,
FRK, BAGE2, TOGARAM2, TEX9, YDJC, BUB1, TAF8, ABRAXAS1, SHISA9, XK, RP11-484L7.2, WNK4, CRPPA, TSLIG3C, SKA1, NOPCHAP1, RP11-313J2.1, ZNF621, CA5A, MTCO3P39, TMEM116, AFG2A, RP1-76C18.1, RDH13, C2orf92
